# MESP1 (mesoderm posterior bHLH transcription factor 1)

Organism: Homo sapiens
Source: ChEA3 tissue library, other lower GI
Content: genes co-expressed with the factor in samples of this tissue

Co-expressed genes (300):
GALP, RP11-318A15.7, MTND6P4, MTCO1P2, RP11-460N20.4, EXOC5P1, TRIM75, HMGB1P29, MTND4P29, HOXB1, LL0XNC01-131B10.2, RPS18P1, GAPDHP28, MTND1P22, MTND6P22, SUPT20HL1, RP11-609L3.1, GAPDHP58, FREY1, AC015688.3, PSMD8P1, DDX11L5, PPIAP6, LRRC10, SLC35G6,
LA16C-306E5.1, OR7A17, USP29, RP11-758N13.3, OR5G3, SSC4D, RD3, SCGB1D1, AL645728.1, TVP23CP1, CTD-2515H24.1, GUCY2D, HMGN1P24, KRT8P37, RPL7P23, MUC7, LTC4S, RPL5P35, RP11-578F21.3, NPIPB7, RP11-190G13.4, MUC20P1, RP11-133K1.1, USP9YP4, RP11-90O23.1,
RPS7P9, TMEM14DP, ARL6IP1P3, XXYAC-YRM2136_A.2, ABC7-42391500H16.4, RPSAP33, AQP7P4, IGHV5-78, GARIN6, TAL2, RP11-467H10.1, GAPDHP66, RPS7P11, HSPD1P16, AC079248.1, RP4-633I8.3, FOXP3, INGX, DSG1, CTD-2063L20.1, RP11-352E6.2, CTD-2318O12.1, RP11-1217F2.1, MORF4, SRCIN1,
DYNC1I2P1, AC254788.1, MAPK11, MEIOSIN, SERPINE3, KCNT1, IL10, GGTLC1, TRIML2, MAFIP, OR5G5P, SYCE1L, HSPB9, RP11-701I24.1, TUBB4BP2, HSP90AB7P, CHIAP2, IARS2P1, BRAFP1, RNF133, RP1-228H13.2, MKRN2OS, MTCYBP22, RPL34P6, SKAP1,
KRT12, AC005086.2, ZNF969P, AC026271.5, OCEL1, C5orf52, ADAM1A, GPR4, RP11-587D21.1, DPY19L2P3, LOC102723475, UBQLNL, AC005336.5, RNF126P1, MACROD1, GPER1, CNN2P1, CHADL, RP11-341N2.5, MTND4LP30, RP5-837I24.1, SOWAHD, AC004386.4, C8orf74, HSP90B2P,
SLC4A1APP1, HMGA1P8, GPR143, CTC-543D15.1, HAPLN3, GPR68, NPM1P33, SLC12A3, PPAN-P2RY11, ACTBP11, ARMCX7P, AC006014.7, WASH3P, ZNF20, NKPD1, GRK7, ADAMTSL2, MED18, POLRMTP1, RP11-597G23.1, CEMP1, VRTN, LIN7B, ISCA2P1, RP11-788M5.3,
REM2, RP11-628J14.1, POM121B, FRG2, ADAMTS13, UNC93B1, A2ML1, SCGB1D4, GAPDHP74, ATP8B3, AC087163.2, FOXA2, TM7SF2, DHODH, TRAV30, BRS3, AGAP14P, PSORS1C2, RP11-288G3.3, RP13-104F24.3, RPS26P11, CRB3, POU3F1, GARIN4, MTCO3P21,
EBP, MTND4P12, LIAT1, EIF3EP2, ZSWIM4, TRAPPC2B, RP11-63K6.1, TAF10, SEPTIN7P1, RP11-532L16.1, NAP1L4P1, RP11-305M3.2, EGFL8, CCL5, RP11-779O18.2, POU3F3, DDX11L9, PRND, RP1-40G4P.1, RP11-321N4.5, MTND2P12, C17orf107, MTND5P10, HSPA1L, ASPSCR1,
MDS2, MT1B, RP11-846F4.6, LRRC26, SCGB2A1, ZBTB3, RP11-570L14.1, RP11-382J24.2, MCRIP2, DND1P1, IFI27L1, ILDR2, RP11-193H5.8, GTSF1, FTH1P4, BHLHE22, EXTL1, CTA-313A17.3, FIBCD1, ZNF250, TLE6, GLOD5, RP4-559A3.7, SLC25A10, CTA-963H5.5,
LRRC75B, MARCHF3, RASSF7, CAMK2A, KRT86, ASIC3, NRGN, GTF2IP23, SRARP, RP13-638C3.6, RP11-459A10.1, KAZALD1, GRAMD4P3, MGAT4C, TMED3, LENG9, AC005176.2, EPN3, HMGB1P10, AC145212.2, SSR4P1, CCNO, GLI4, AC004967.7, ZDHHC8BP,
SWSAP1, PRADC1, IFT27, POC1B-GALNT4, SNTA1, ZG16B, RP11-449H3.3, SLC9A7P1, RP11-343H5.4, TUBB1, RP11-393N4.2, VMAC, ESRP2, EGR4, USP9YP3, RPS23P6, CCDC142, CORO7, TRIM73, TMUB1, ZNF98, CABP7, RHPN1, KRT8P45, KCNK15,
RP11-259P15.1, ZNF683, CYP3A43, RNASET2, PRR15, PCDHGA6, RP11-889L3.1, ZNF750, KRT19P1, ZCRB1, SYNGR3, DEPDC4, GPAA1P1, C22orf15, FAM234A, CITED4, RANBP1, TMEM212, TNFSF9, U2AF1L4, SHOX, ZFHX2, OR13I1P, ZNF396, TMIGD2
